Organism: Mus musculus
Source: miEAA, miRBase Seed family mature

microRNAs (1):
mmu-miR-1901

microRNA set: CGCUCGU
